Organism: Xenopus tropicalis
Source: Alliance of Genome Resources disease annotations
Evidence codes: IEA electronic annotation

Associated genes (1):
- pogz (pogo transposable element derived with ZNF domain): implicated via orthology, IEA based on POGZ (Hsa)

Disease: White-Sutton syndrome
An autosomal dominant intellectual developmental disorder that has material basis in an autosomal dominant mutation of the POGZ gene on chromosome 1q21.3.
Identifier: DOID:0070067
Synonyms: autosomal dominant mental retardation 37; intellectual disability-microcephaly-strabismus-behavioral abnormalities syndrome; MRD37; POGZ-RELATED CONDITION; POGZ-related disorders; WHSUS
Parent terms: is a autosomal dominant intellectual developmental disorder; is a syndrome; is a Craniofacial Abnormalities
